Disease: Monoarthritis
Species: Homo sapiens
Database: DisGeNET, all sources
UMLS: C0158026
Class: Disease or Syndrome

Score below 0.1, mostly text-mined (14):
ASIC1 ACR APP ATF3 AXL CAT GRIN2B HSP90AA1 IFNG IL1B IL10 LTA MEFV TNF
